cyclic nucleotide biosynthetic process (GO:0009190)
Caenorhabditis elegans, WormEnrichr library GO Biological Process GeneRIF

Set type: genes linked to the term through PubMed papers that mention both

Genes (23):
cng-1, dop-3, odr-1, glb-5, prmt-5, daf-11, cng-3, tax-4, cebp-1, ets-4, lat-1, egl-4, gcy-8, svh-2, kcc-3, gpa-3, sacy-1, atgl-1, lid-1, hsf-1, kin-1, gcy-14, hif-1
